Organism: Homo sapiens
Source: miEAA, NPInter precursor

microRNAs (1):
- hsa-mir-206

microRNA set: MRPL3P1
